Disease: cutis laxa, autosomal recessive, type 2E
Species: Homo sapiens
Database: GenCC gene-disease validity submissions
Identifier: MONDO:0030337

Genes (1):
- LTBP1 (latent transforming growth factor beta binding protein 1): limited (autosomal recessive, Ambry Genetics); strong (autosomal recessive, Labcorp Genetics (formerly Invitae)) PMID:33991472; strong (autosomal recessive, PanelApp Australia) PMID:33991472; strong (autosomal recessive, G2P) PMID:33991472
